Organism: Xenopus laevis
Source: Alliance of Genome Resources disease annotations
Evidence codes: IEA electronic annotation

Associated genes (2):
- stk33.L (serine/threonine kinase 33 L homeolog): implicated via orthology, IEA based on STK33 (Hsa)
- stk33.S (serine/threonine kinase 33 S homeolog): implicated via orthology, IEA based on STK33 (Hsa)

Disease: spermatogenic failure 93
A spermatogenic failure characterized by nonosbtructive azoospermia or multiple morphologic abnormalities of the sperm flagella and markedly reduced progressive sperm motility that has material basis in homozygous mutation in the STK33 gene on chromosome 11p15.4.
Identifier: DOID:0070592
Synonyms: SPGF93
Parent terms: is a autosomal recessive disease; is a spermatogenic failure
